Organism: Homo sapiens
Source: Enrichr library GO Biological Process 2026
Set type: genes annotated to a Gene Ontology biological process
Resource: http://www.geneontology.org/

Genes (9):
- ADAM17 (ADAM metallopeptidase domain 17)
- APH1A (aph-1A gamma-secretase subunit)
- APH1B (aph-1B gamma-secretase subunit)
- GALNT11 (polypeptide N-acetylgalactosaminyltransferase 11)
- NCSTN (nicastrin)
- PSEN1 (presenilin 1)
- PSEN2 (presenilin 2)
- PSENEN (presenilin enhancer, gamma-secretase subunit)
- TM2D3 (TM2 domain containing 3)

Set: Notch Receptor Processing (GO:0007220)
